Gene set: DISC DEGENERATION (LUMBAR)
Species: Homo sapiens
Database: Enrichr library GWAS Catalog 2025
Set type: genes mapped to variants associated with a trait
Resource: https://www.ebi.ac.uk/gwas

Genes (9):
ARL8B, CHST3, GPC6, MYH14, PFKP, PIGQ, PRKN, PSMB9, RAB40C
